Organism: Danio rerio
Source: Gene Ontology annotations
Aspect: biological process
Evidence codes: IBA biological aspect of ancestor; IMP mutant phenotype

Genes annotated directly (3):
- adgrb3 (adhesion G protein-coupled receptor B3): involved in, IBA
- il1rapl1b (interleukin 1 receptor accessory protein like 1b): acts upstream of or within, IMP PMID:18657618
- scarf1 (scavenger receptor class F, member 1): involved in, IBA

GO term: neuron remodeling
The developmentally regulated remodeling of neuronal projections such as pruning to eliminate the extra dendrites and axons projections set up in early stages of nervous system development.
Identifier: GO:0016322
Synonyms: neuron remodelling; neuronal remodeling
Parent terms: is a neuron maturation
